Gene class: Elevated expression in Pancreatic acinar cells (cell type)
Species: Homo sapiens
Database: Human Protein Atlas

Genes (327):
- MECOM: (cell type enhanced, 1684.5 nCPM)
- PCDHB11: (cell type enhanced, 3.9 nCPM)
- CELA3A: (cell type enriched, 13936.7 nCPM)
- TSPAN13: (cell type enhanced, 264.5 nCPM)
- ZNF710: (cell type enhanced, 186.4 nCPM)
- PTF1A: (cell type enriched, 130.5 nCPM)
- HEYL: (cell type enhanced, 56.9 nCPM)
- GSTA2: (cell type enhanced, 195.5 nCPM)
- REG3A: (group enriched, 30200.1 nCPM)
- CMTM8: (cell type enhanced, 262.0 nCPM)
- RARRES2: (cell type enhanced, 869.4 nCPM)
- TMBIM1: (cell type enhanced, 351.3 nCPM)
- WDR25: (cell type enhanced, 208.6 nCPM)
- TMEM97: (cell type enhanced, 171.9 nCPM)
- TRHDE: (cell type enhanced, 471.8 nCPM)
- PRDX4: (cell type enhanced, 899.3 nCPM)
- TPM1: (cell type enhanced, 1818.5 nCPM)
- PGM2L1: (cell type enhanced, 232.9 nCPM)
- MTHFD2: (cell type enhanced, 178.0 nCPM)
- TP53INP1: (cell type enhanced, 141.2 nCPM)
- SYCN (syncollin): (cell type enriched, 15151.8 nCPM)
- EPO: (cell type enhanced, 21.6 nCPM)
- HOMER2: (cell type enhanced, 302.0 nCPM)
- NRG4: (cell type enhanced, 221.8 nCPM)
- GULP1 (GULP PTB domain containing engulfment adaptor 1): (cell type enhanced, 480.0 nCPM)
- PLIN5: (cell type enhanced, 157.0 nCPM)
- FGF10: (cell type enhanced, 36.1 nCPM)
- PGM3: (cell type enhanced, 162.1 nCPM)
- CD24: (cell type enhanced, 2829.5 nCPM)
- ENPP1: (cell type enhanced, 108.2 nCPM)
- PRSS1: (cell type enriched, 114814.9 nCPM)
- SLC6A8: (cell type enhanced, 417.8 nCPM)
- SLC7A11 (solute carrier family 7 member 11): (cell type enhanced, 171.5 nCPM)
- ERP27 (endoplasmic reticulum protein 27): (cell type enhanced, 317.9 nCPM)
- ASCL5: (cell type enhanced, 1.7 nCPM)
- TMEM238 (transmembrane protein 238): (cell type enhanced, 179.7 nCPM)
- CFAP97D2: (cell type enhanced, 44.2 nCPM)
- OR10G4: (cell type enhanced, 1.3 nCPM)
- H1-2: (cell type enhanced, 1284.5 nCPM)
- SSR4: (cell type enhanced, 1814.2 nCPM)
- CHRM3: (cell type enhanced, 983.9 nCPM)
- FUT1: (cell type enhanced, 25.9 nCPM)
- ANKRD62: (cell type enhanced, 38.5 nCPM)
- SSR3: (cell type enhanced, 555.9 nCPM)
- ULBP2: (cell type enhanced, 13.1 nCPM)
- PLOD2: (cell type enriched, 1732.9 nCPM)
- PABPC4: (cell type enhanced, 444.4 nCPM)
- G0S2: (cell type enhanced, 1619.2 nCPM)
- RND1: (cell type enhanced, 45.3 nCPM)
- EEF1B2: (cell type enhanced, 2272.4 nCPM)
- CA12: (cell type enhanced, 427.7 nCPM)
- FST: (cell type enhanced, 46.9 nCPM)
- MATN4 (matrilin 4): (cell type enhanced, 4.5 nCPM)
- SERPINI2: (cell type enhanced, 623.1 nCPM)
- KIRREL2: (cell type enhanced, 21.3 nCPM)
- GIPC2: (cell type enhanced, 140.4 nCPM)
- AMY2B: (cell type enriched, 2812.3 nCPM)
- CATSPERB: (cell type enhanced, 14.8 nCPM)
- F3: (cell type enhanced, 965.0 nCPM)
- PNLIPRP1: (cell type enriched, 7209.2 nCPM)
- GALNT2: (cell type enhanced, 622.5 nCPM)
- STXBP6: (cell type enhanced, 370.7 nCPM)
- REG3G: (cell type enriched, 7000.5 nCPM)
- RAB11FIP1: (cell type enhanced, 2154.0 nCPM)
- PDCD4: (cell type enhanced, 764.2 nCPM)
- BCAT1: (cell type enhanced, 544.5 nCPM)
- MT-ND3: (cell type enhanced, 31598.4 nCPM)
- ZNF804B: (cell type enhanced, 281.5 nCPM)
- SLC22A31 (solute carrier family 22 member 31): (cell type enhanced, 24.9 nCPM)
- PIEZO2: (cell type enhanced, 72.3 nCPM)
- NOP53: (cell type enhanced, 1100.5 nCPM)
- PNLIPRP3: (cell type enhanced, 5.9 nCPM)
- SLC30A2: (cell type enhanced, 37.8 nCPM)
- MKNK2: (cell type enhanced, 296.4 nCPM)
- F11R: (cell type enhanced, 173.6 nCPM)
- CAMK2N2 (calcium/calmodulin dependent protein kinase II inhibitor 2): (cell type enhanced, 57.9 nCPM)
- SMOC1: (cell type enhanced, 202.4 nCPM)
- IGFN1: (cell type enhanced, 86.2 nCPM)
- LGR4: (cell type enhanced, 671.5 nCPM)
- PTER: (cell type enhanced, 125.5 nCPM)
- XBP1: (cell type enhanced, 1038.0 nCPM)
- IL22RA1: (cell type enhanced, 183.3 nCPM)
- KLB: (cell type enhanced, 32.8 nCPM)
- GPHA2: (cell type enhanced, 40.0 nCPM)
- HPN: (cell type enhanced, 152.6 nCPM)
- NOSTRIN: (cell type enhanced, 65.7 nCPM)
- HNF4G (hepatocyte nuclear factor 4 gamma): (cell type enhanced, 190.9 nCPM)
- ZNF98: (cell type enhanced, 211.8 nCPM)
- ZNF189: (cell type enhanced, 119.8 nCPM)
- LPAR3: (cell type enhanced, 36.8 nCPM)
- UGDH: (cell type enhanced, 404.0 nCPM)
- TPST2: (cell type enhanced, 337.5 nCPM)
- KIF1A: (cell type enhanced, 114.5 nCPM)
- PLA2G1B: (cell type enriched, 42773.2 nCPM)
- CLPSL1: (group enriched, 347.3 nCPM)
- CXCL11: (cell type enhanced, 8.1 nCPM)
- PM20D1: (cell type enhanced, 42.8 nCPM)
- FSCN2: (cell type enhanced, 29.9 nCPM)
- RAP1GAP: (cell type enhanced, 90.5 nCPM)
- RPS5: (cell type enhanced, 5868.6 nCPM)
- FOXA3: (cell type enhanced, 110.2 nCPM)
- CHAC1: (cell type enhanced, 15.0 nCPM)
- C3orf52: (cell type enhanced, 182.8 nCPM)
- SPINK1: (cell type enriched, 38910.0 nCPM)
- SLC2A14: (cell type enhanced, 109.4 nCPM)
- VIPR2: (cell type enhanced, 84.8 nCPM)
- PGM1: (cell type enhanced, 203.4 nCPM)
- INSR: (cell type enhanced, 1376.5 nCPM)
- GCAT: (cell type enhanced, 74.8 nCPM)
- MT2A: (cell type enhanced, 4887.1 nCPM)
- MBD3L3: (cell type enhanced, 1.9 nCPM)
- ADM2: (cell type enhanced, 9.6 nCPM)
- IMPA2: (cell type enhanced, 884.7 nCPM)
- SLC16A10: (cell type enhanced, 217.6 nCPM)
- OSMR: (cell type enhanced, 295.7 nCPM)
- MT1H: (cell type enhanced, 967.6 nCPM)
- OLFM4: (cell type enhanced, 888.4 nCPM)
- PDX1: (cell type enhanced, 3.4 nCPM)
- PTPRH (protein tyrosine phosphatase receptor type H): (cell type enhanced, 47.8 nCPM)
- PNLIPRP2 (pancreatic lipase related protein 2 (gene/pseudogene)): (cell type enriched, 2695.3 nCPM)
- FOXA2: (cell type enhanced, 43.2 nCPM)
- CRELD2: (cell type enhanced, 154.9 nCPM)
- CXCL12: (cell type enhanced, 84.2 nCPM)
- NGLY1: (cell type enhanced, 463.1 nCPM)
- SDCBP2: (cell type enhanced, 210.0 nCPM)
- MXRA5: (cell type enhanced, 178.2 nCPM)
- KISS1R (KISS1 receptor): (group enriched, 105.6 nCPM)
- CDH1: (cell type enhanced, 821.7 nCPM)
- UAP1: (cell type enhanced, 301.9 nCPM)
- CELA3B: (cell type enriched, 1221.4 nCPM)
- JPH1: (cell type enhanced, 78.6 nCPM)
- GDF6: (cell type enhanced, 2.1 nCPM)
- PCDHB4: (cell type enhanced, 12.7 nCPM)
- CREB3L1 (cAMP responsive element binding protein 3 like 1): (cell type enhanced, 190.5 nCPM)
- KCNQ3: (cell type enhanced, 606.5 nCPM)
- DNMT3B: (cell type enhanced, 21.3 nCPM)
- RBPJL: (cell type enriched, 975.0 nCPM)
- FLNB (filamin B): (cell type enhanced, 673.0 nCPM)
- TMEM163: (cell type enhanced, 1089.1 nCPM)
- NUDT11: (cell type enhanced, 13.0 nCPM)
- PACSIN2 (protein kinase C and casein kinase substrate in neurons 2): (cell type enhanced, 524.8 nCPM)
- ALDH1L2 (aldehyde dehydrogenase 1 family member L2): (cell type enhanced, 107.4 nCPM)
- RAB3D: (cell type enhanced, 26.6 nCPM)
- TPT1: (cell type enhanced, 14447.7 nCPM)
- EIF4EBP1: (cell type enhanced, 435.8 nCPM)
- PRSS2: (cell type enriched, 159286.7 nCPM)
- BACE1: (cell type enhanced, 126.3 nCPM)
- TAF9: (cell type enhanced, 2.6 nCPM)
- ZNF395: (cell type enhanced, 125.0 nCPM)
- ERRFI1: (cell type enhanced, 759.6 nCPM)
- KCNK3: (cell type enhanced, 203.6 nCPM)
- PITPNC1: (cell type enhanced, 1495.5 nCPM)
- BOP1: (cell type enhanced, 50.4 nCPM)
- GRB10: (cell type enhanced, 742.8 nCPM)
- DDIT4: (cell type enhanced, 804.7 nCPM)
- NOSIP: (cell type enhanced, 295.3 nCPM)
- CELA2A: (cell type enriched, 1882.2 nCPM)
- AGTRAP: (cell type enhanced, 151.5 nCPM)
- ARRDC3: (cell type enhanced, 483.8 nCPM)
- GP2: (cell type enriched, 20522.0 nCPM)
- OAF (out at first homolog): (cell type enhanced, 430.5 nCPM)
- SLC38A5: (cell type enhanced, 121.0 nCPM)
- PRSS3: (group enriched, 9291.5 nCPM)
- FGFR1: (cell type enhanced, 541.7 nCPM)
- SLC25A45: (cell type enhanced, 68.2 nCPM)
- BHLHA15: (cell type enhanced, 150.6 nCPM)
- TM4SF1: (cell type enhanced, 7870.8 nCPM)
- HNF1A: (cell type enhanced, 9.3 nCPM)
- PDGFA (platelet derived growth factor subunit A): (cell type enhanced, 399.9 nCPM)
- P4HB: (cell type enhanced, 2020.9 nCPM)
- PHETA1: (cell type enhanced, 23.2 nCPM)
- SHC2: (cell type enhanced, 118.7 nCPM)
- CALCB: (cell type enhanced, 59.1 nCPM)
- GJB1: (cell type enhanced, 41.2 nCPM)
- OR8D4 (olfactory receptor family 8 subfamily D member 4): (cell type enhanced, 10.5 nCPM)
- CPA1: (cell type enriched, 51967.9 nCPM)
- PELI2: (cell type enhanced, 709.2 nCPM)
- IL15RA (interleukin 15 receptor subunit alpha): (cell type enhanced, 68.3 nCPM)
- ONECUT1: (cell type enhanced, 119.3 nCPM)
- LGALS2: (cell type enhanced, 259.8 nCPM)
- FAM13A: (cell type enhanced, 2377.8 nCPM)
- XPNPEP1: (cell type enhanced, 134.8 nCPM)
- RAPGEF1: (cell type enhanced, 493.7 nCPM)
- MT-ATP8: (cell type enhanced, 304.1 nCPM)
- PUS3: (cell type enhanced, 33.7 nCPM)
- BACE2: (cell type enhanced, 1345.9 nCPM)
- MAP3K21: (cell type enhanced, 109.0 nCPM)
- SH3BP4: (cell type enhanced, 201.7 nCPM)
- ZSCAN31: (cell type enhanced, 75.0 nCPM)
- DHRS12: (cell type enhanced, 23.4 nCPM)
- HTR3A: (cell type enhanced, 5.5 nCPM)
- GNPNAT1: (cell type enhanced, 94.0 nCPM)
- TEAD4: (cell type enhanced, 81.9 nCPM)
- STEAP4 (STEAP4 metalloreductase): (cell type enhanced, 270.3 nCPM)
- CTRL: (cell type enhanced, 7.9 nCPM)
- NR5A2 (nuclear receptor subfamily 5 group A member 2): (cell type enhanced, 1501.6 nCPM)
- RPL29: (cell type enhanced, 7438.9 nCPM)
- PGGHG: (cell type enhanced, 90.8 nCPM)
- FAM107B: (cell type enhanced, 1019.7 nCPM)
- PLXNA2: (cell type enhanced, 287.0 nCPM)
- BAG3: (cell type enhanced, 323.9 nCPM)
- BNIP3: (cell type enhanced, 920.1 nCPM)
- GLYATL3: (cell type enhanced, 4.8 nCPM)
- ITGA6: (cell type enhanced, 594.5 nCPM)
- ARHGDIG: (cell type enhanced, 83.0 nCPM)
- MT-CYB: (cell type enhanced, 24886.2 nCPM)
- COXFA4L3: (cell type enhanced, 1096.3 nCPM)
- INSIG2: (cell type enhanced, 126.1 nCPM)
- BATF2: (cell type enhanced, 13.0 nCPM)
- LHFPL5: (cell type enhanced, 66.0 nCPM)
- CP: (cell type enhanced, 445.8 nCPM)
- TEX11 (testis expressed 11): (group enriched, 47.0 nCPM)
- AMY1B: (cell type enhanced, 1.7 nCPM)
- CTRC: (cell type enriched, 27400.4 nCPM)
- RRBP1: (cell type enhanced, 695.0 nCPM)
- NLE1: (cell type enhanced, 27.4 nCPM)
- FBXO2: (cell type enhanced, 226.7 nCPM)
- RASEF: (cell type enhanced, 441.3 nCPM)
- A1CF (APOBEC1 complementation factor): (cell type enhanced, 88.3 nCPM)
- CPA2: (cell type enriched, 23034.3 nCPM)
- SERPINA4: (cell type enhanced, 1.3 nCPM)
- NR0B2: (cell type enhanced, 58.0 nCPM)
- SIDT2: (cell type enhanced, 96.9 nCPM)
- RASGRP3: (cell type enhanced, 864.3 nCPM)
- RGPD2: (cell type enhanced, 38.9 nCPM)
- AADAC: (group enriched, 409.7 nCPM)
- ZSCAN2: (cell type enhanced, 31.3 nCPM)
- REG1B: (cell type enriched, 32647.3 nCPM)
- AMY2A: (cell type enriched, 865.3 nCPM)
- DUOXA2: (cell type enhanced, 77.8 nCPM)
- ITGA2: (cell type enhanced, 663.6 nCPM)
- MT-ATP6: (cell type enhanced, 31237.6 nCPM)
- PAIP2B: (cell type enhanced, 320.0 nCPM)
- FAAH2 (fatty acid amide hydrolase 2): (cell type enhanced, 457.9 nCPM)
- SRM: (cell type enhanced, 190.2 nCPM)
- SPAG4: (cell type enhanced, 56.3 nCPM)
- ELL2: (cell type enhanced, 1448.3 nCPM)
- GATM: (group enriched, 1024.7 nCPM)
- CTH (cystathionine gamma-lyase): (cell type enhanced, 89.6 nCPM)
- SPSB4: (cell type enhanced, 38.9 nCPM)
- DTNA: (cell type enhanced, 1233.1 nCPM)
- UCN: (cell type enhanced, 13.8 nCPM)
- TCIM: (cell type enhanced, 331.1 nCPM)
- EIF2AK3: (cell type enhanced, 394.5 nCPM)
- MBNL2: (cell type enhanced, 1251.0 nCPM)
- RBP1: (cell type enhanced, 535.1 nCPM)
- CELA2B (chymotrypsin like elastase 2B): (cell type enriched, 2208.9 nCPM)
- COMTD1 (catechol-O-methyltransferase domain containing 1): (cell type enhanced, 232.3 nCPM)
- CTRB1: (cell type enriched, 32624.3 nCPM)
- EEF2: (cell type enhanced, 2575.1 nCPM)
- GATA4: (cell type enhanced, 11.9 nCPM)
- DIRAS3: (cell type enhanced, 36.6 nCPM)
- DUSP4: (cell type enhanced, 280.4 nCPM)
- SOD2 (superoxide dismutase 2): (cell type enhanced, 3477.3 nCPM)
- TAC1 (tachykinin precursor 1): (cell type enriched, 728.8 nCPM)
- KCTD14: (cell type enhanced, 22.1 nCPM)
- GDF15: (cell type enhanced, 2930.9 nCPM)
- LRIG1: (cell type enhanced, 283.8 nCPM)
- REG1A: (cell type enriched, 145430.3 nCPM)
- NPTX2: (group enriched, 118.5 nCPM)
- FAM3B: (cell type enhanced, 456.9 nCPM)
- FA2H: (cell type enhanced, 234.0 nCPM)
- ANGPTL4: (cell type enhanced, 450.9 nCPM)
- PPARD: (cell type enhanced, 320.4 nCPM)
- CEL: (cell type enriched, 18122.0 nCPM)
- TPRN (taperin): (cell type enhanced, 89.5 nCPM)
- PPP2R2D: (cell type enhanced, 328.1 nCPM)
- EVA1A: (cell type enhanced, 83.9 nCPM)
- TIFA: (cell type enhanced, 131.3 nCPM)
- EPB41L4B: (cell type enhanced, 448.4 nCPM)
- DNAJC12: (cell type enhanced, 108.7 nCPM)
- BRSK2: (cell type enhanced, 47.1 nCPM)
- ARSL: (cell type enhanced, 79.6 nCPM)
- SRRD: (cell type enhanced, 43.2 nCPM)
- NEURL3: (cell type enhanced, 18.1 nCPM)
- SERPINB6: (cell type enhanced, 691.4 nCPM)
- IL32 (interleukin 32): (cell type enhanced, 1531.1 nCPM)
- PYCR1: (cell type enhanced, 56.2 nCPM)
- AK4P3: (cell type enhanced, 25.0 nCPM)
- KANK4: (cell type enhanced, 52.4 nCPM)
- GLP1R: (cell type enhanced, 15.5 nCPM)
- BTG2: (cell type enhanced, 1186.2 nCPM)
- TC2N: (cell type enhanced, 57.3 nCPM)
- HDLBP: (cell type enhanced, 733.5 nCPM)
- LFNG: (cell type enhanced, 29.7 nCPM)
- SLC43A1: (cell type enhanced, 97.4 nCPM)
- EFHD2: (cell type enhanced, 455.3 nCPM)
- MLXIP: (cell type enhanced, 82.9 nCPM)
- CUZD1: (cell type enriched, 55.1 nCPM)
- CD44: (cell type enhanced, 2586.0 nCPM)
- GRPR: (cell type enhanced, 10.8 nCPM)
- CLPS: (cell type enriched, 123992.8 nCPM)
- ANKRD37 (ankyrin repeat domain 37): (group enriched, 1236.4 nCPM)
- PNPLA5: (cell type enhanced, 2.3 nCPM)
- CHN2: (cell type enhanced, 631.7 nCPM)
- TNFAIP8 (TNF alpha induced protein 8): (cell type enhanced, 1068.8 nCPM)
- F11: (cell type enhanced, 22.5 nCPM)
- MYH9: (cell type enhanced, 1111.2 nCPM)
- FAM240C: (cell type enhanced, 1.9 nCPM)
- SERPINB1: (cell type enhanced, 2078.8 nCPM)
- PTPRT: (cell type enhanced, 535.6 nCPM)
- KCNJ8 (potassium inwardly rectifying channel subfamily J member 8): (cell type enhanced, 27.6 nCPM)
- RCL1: (cell type enhanced, 265.3 nCPM)
- C2CD4B: (cell type enhanced, 100.9 nCPM)
- ENSG00000258691: (cell type enhanced, 5.9 nCPM)
- GJC3: (cell type enhanced, 18.6 nCPM)
- MT1G: (cell type enhanced, 3536.0 nCPM)
- SLC39A14: (cell type enhanced, 748.1 nCPM)
- ERO1B: (cell type enhanced, 430.8 nCPM)
- SMPDL3B: (cell type enhanced, 57.8 nCPM)
- CYP27B1: (cell type enhanced, 5.0 nCPM)
- KLK1: (group enriched, 4929.0 nCPM)
- PNLIP: (cell type enriched, 41199.8 nCPM)
- BAIAP2L1: (cell type enhanced, 541.4 nCPM)
- TMEM52: (cell type enhanced, 94.5 nCPM)
- CPB1: (cell type enriched, 35500.0 nCPM)
- CTRB2: (cell type enriched, 56577.7 nCPM)
- SEL1L: (cell type enhanced, 496.4 nCPM)
- YBX3: (cell type enhanced, 1391.3 nCPM)
- UNC5CL: (cell type enhanced, 16.4 nCPM)
- KSR1: (cell type enhanced, 198.2 nCPM)
- AKR7L (aldo-keto reductase family 7 like (gene/pseudogene)): (cell type enhanced, 7.8 nCPM)
- PDIA2: (group enriched, 1557.9 nCPM)
- WDFY2: (cell type enhanced, 600.8 nCPM)
- ANXA10: (cell type enhanced, 185.3 nCPM)
- NDRG1: (cell type enhanced, 374.3 nCPM)
- SLC7A2: (cell type enhanced, 609.1 nCPM)
